Canine adenovirus 1 strain Glaxo: curated Gene Ontology annotations
Source: UniProt-GOA
Evidence codes: ISS sequence or structural similarity

host cell nucleus (cellular component, GO:0042025)
- L4 (Pre-hexon-linking protein VIII): located in, ISS
- P35982 (Early E1A protein): located in, ISS
